apoptotic process involved in blood vessel morphogenesis (GO:1902262)
Mus musculus, miEAA, GO Annotations indirect mature

microRNAs (11):
- mmu-miR-125b-5p
- mmu-miR-126a-3p
- mmu-miR-126a-5p
- mmu-miR-155-5p
- mmu-miR-23a-3p
- mmu-miR-26b-5p
- mmu-miR-27a-3p
- mmu-miR-29b-3p
- mmu-miR-449a-5p
- mmu-miR-467a-5p
- mmu-miR-7b-5p
